RNA5S5 (Homo sapiens): relations recorded in curated interaction databases

RNA5S5 interacts with TRIM25 (BioGRID) [PMID 29117863].